Organism: Arabidopsis thaliana
Source: Gene Ontology annotations
Aspect: cellular component
Evidence codes: IBA biological aspect of ancestor; IDA direct assay

Genes annotated directly (5):
- AT1G08800 (myosin-binding protein (Protein of unknown function, DUF593)): is active in, IBA | located in, IDA PMID:23995081
- AT1G70750 (myosin-binding protein (Protein of unknown function, DUF593)): is active in, IBA | located in, IDA PMID:23995081
- AT5G06560 (myosin-binding protein (Protein of unknown function, DUF593)): located in, IDA PMID:23995081
- SYP124 (syntaxin of plants 124): located in, IDA PMID:20718953
- XIK (myosin family protein with Dil): located in, IDA PMID:23995081

Genes annotated directly: is active in, IBA (4):
- AT1G18990 (myosin-binding protein, putative (Protein of unknown function, DUF593))
- AT1G74830 (myosin-binding protein, putative (Protein of unknown function, DUF593))
- AT2G30690 (lateral signaling target-like protein (Protein of unknown function, DUF593))
- AT5G16720 (caldesmon-like protein (Protein of unknown function, DUF593))

Further genes annotated to more specific terms (61):
AP19, AT1G05520, AT1G05780, AT1G08400, AT1G10730, AT1G18830, AT1G60070, AT2G20760, AT2G21630, AT2G27460, AT2G30050, AT2G31710, AT3G01340, AT3G08530, AT3G11130, AT3G23660, AT3G51890, AT3G56930, AT3G63460, AT4G01810, AT4G11380, AT4G14160, AT4G23460, AT4G32640, AT4G35410,
AT5G43670, AT5G47480, AT5G47490, AT5G52270, CEF, CLC2, EDR1, ERMO2, GAMMA-ADAPTIN 1, GC6, HAP13, MEMB11, MEMB12, NPSN11, NPSN12, NPSN13, RABA4D, REN1, SAR1B, SAR2, SARA1A, SC3, SCAMP2, SCAMP3, SCAMP4,
SCAMP5, SEC22, SFC, SGR4, SYP21, SYP41, SYP42, VAM3, VHA-A1, VTI13, VTI1B

GO term: transport vesicle
Any of the vesicles of the constitutive secretory pathway, which carry cargo from the endoplasmic reticulum to the Golgi, between Golgi cisternae, from the Golgi to the ER (retrograde transport) or to destinations within or outside the cell.
Identifier: GO:0030133
Synonyms: constitutive secretory pathway transport vesicle
Parent terms: is a cytoplasmic vesicle; part of endomembrane system
Child terms with annotated genes: trans-Golgi network transport vesicle (22); COPI-coated Golgi to ER transport vesicle (1); transport vesicle membrane (52); exocytic vesicle (2)
